Organism: Homo sapiens
Source: Harmonizome dataset TISSUES Text-mining Tissue Protein Expression Evidence Scores
Set type: tissue
Association: protein-tissue associations from automated text-mining of biomedical literature
Measurement: association by text-mining

Genes (1643):
ESR1, ERBB2, PGR, AKT1, EGFR, CCND1, TP53, ERBB3, CDH1, BAX, MMP9, CDKN1A, CASP3, IGF1, BRCA1, ESR2, SRC, CDK2, CD44, MTOR, BIRC5, PARP1, MUC1, ERBB4, CD24,
IGF1R, STAT3, CTSD, MMP2, JUN, PLAU, TNFSF10, CDK4, CASP9, AHR, ANXA5, PTEN, HDAC9, TGFB1, ABCB1, BCL2L1, CASP8, IGFBP3, HSP90AA1, CXCL12, CCNB1, GPER1, EIF3A, FN1, VEGFA,
RB1, CYP1A1, FOXA1, BCL2, BRMS1, CASP7, BRMS1L, TFF1, HEATR6, PTK6, PTHLH, AR, PHB2, GREB1, ABCG2, PAK1, CDKN1B, RAC1, RAC3, H3-7, H3-3B, H3-3A, NME1-NME2, FASN, HRAS,
NME2, PTGS2, BCAR3, CXCR4, CDK6, CYP1B1, ZEB1, IRS1, PRLR, CDK1, MTA1, HIF1A, MMP14, CCN5, BCL2L11, ARSH, HDAC1, PELP1, FOS, RPS6KB1, MDM2, BECN1, VDR, HSD17B1P1, DNMT1,
INS, ZHX2, GRB2, CSK, MMP1, PLEKHB1, EIF2AK3, AREG, JAK2, XIAP, CAV1, PXN, GSTA3, SMAD3, GSTA1, GSTA4, GSTA2, ATM, BCAR1, KRT19, EIF4EBP1, CDC42, MAPK3, CDH2, HSD17B1,
PCNA, AKR1B1, PLG, H2AX, TIMP1, ETS1, ODC1, TBX1, NELFB, ETV4, LAMTOR5, TNF, SP1, MAPK8, PPARG, ARFGEF3, STAT5B, KRT8, FGF2, TIMP2, YBX1, MYC, RARB, EPHA2, EPCAM,
CDC25C, IGFBP5, SMAD2, FOSL1, UGCG, TYMS, CDC25A, DIRAS3, CHEK1, PRL, IGHV3-30, TOP1, PRKN, SPHK1, SPP1, EZH2, DNMT3B, TERT, ELF3, KDM1A, SKP2, STS, SEBOX, CDKN2A, HPSE,
CTTN, CHKA, MUC21, TWIST1, SMAD4, ID1, MIR21, MET, DIABLO, NOTCH1, THBS1, LOX, S100A4, BRCA2, SNCG, STAT1, BIK, GRB7, ESRRA, HDAC6, CCAR2, SFN, FGF1, RARS1, IGF2,
AKT2, TGFBR2, PDCD4, TFAP2A, AIFM1, PTPN11, TFAP2C, IL6, INSR, HSPA4, SDC1, STAT5A, PIP, NCOR1, CCNE1, SNAI1, BSG, FASLG, BIRC2, NUCLEOLIN, RNF115, NFKBIA, DHFR, SULT1E1, LEP,
LGALS3, RALA, SCGB2A2, HBEGF, TGFB2, MAP1LC3B, MIR10B, NR3C1, TXN, TGFBR1, FOXM1, ELAVL1, CALM1, CAT, GPR176, NRP1, PLK1, RAD51, ZEB2, MAPK14, PTPA, TTC9, NCOA3, VEGFC, CALM3,
GSTP1, CALM2, PIK3CA, ABCC1, CCNE2, TNS1, PITPNM3, CDH11, EGR1, FLT1, MIR221, SLC5A5, CCN1, ARID4A, MACROD1, TMX2, SAFB, EIF4E, DNAH8, CTBP1, SOD2, BARD1, MTDH, IRS2, DLC1,
BIRC3, ALB, MIER1, PPM1D, RARA, MMP13, PRKDC, CLDN6, PEBP1, KLHL18, IGFBP2, ARF6, ENPP2, RNF41, CA9, RELA, MAGED2, ZNF217, IBSP, SPDEF, S100A7, GATA3, GAPDH, EZR, PKN1,
DNTT, CSN1S1, PLD2, SIRT1, MCRIP2, APAF1, NEK2, ST14, WNT5A, TGM2, CRYZ, CACNA1B, PTPN12, CCAR1, CST6, KLF4, CASP2, ILK, BTG2, EPHB6, SOX2, ETS2, MMP11, CCL5, SAFB2,
KDR, SERPINE1, ARHGAP1, GABARAP, MMP7, FGFR2, RCC1, FGF8, ERP29, NRG1, IGFBP1, PFN1, ATG5, ATG7, SLC2A1, PCCA, XPO1, TF, SACK1B, LOXL2, CSF1R, CXCL8, TNFRSF11B, GADD45A, SERPINB1,
KRT18, HSF1, MBTPS1, PTPRD, BAG1, CCNA2, MSN, DECR1, RELB, MAPK1, KISS1, CCN2, SPRING1, HOXA5, RET, HSD17B2, PRIMA1, S100A6, BMI1, NCOA1, SHC2, TFRC, BBC3, NRIP1, NDRG2,
CREB1, STK11, TUBA1A, TSPO, ICAM1, HNF4A, RPS6KA5, MFGE8, FADD, FOXO1, CASP6, MTA2, CTSB, MRPL40, LGALS4, GDF15, CIP2A, TYRO3, ANXA2, EFNA1, PEBP4, MIR17, PDPK1, HDAC3, KLF17,
SEMA3B, ASAP1, CARM1, CDK7, IL24, NCOA2, GLB1, NDRG1, DICER1, MT1G, CCND3, RPS6, NANOG, TRIM25, RASSF1, WNT1, SYK, MUC4, BNIP3, HK1, CSF1, YY1, SIX1, RUNX2, SPHK2,
PTPN3, ITGB3BP, HMMR, RNASEH2A, ORAI3, SMURF2, GRHL2, ZBTB10, CCND2, PGRMC1, SHBG, NEDD9, CRABP2, DDIT3, GSN, KMT5C, F3, GPX1, RERG, ABCF2, MT1E, ITGA6, FSCN1, TNC, NOTCH4,
XBP1, ARHGAP35, EYA2, PSMD11, WWOX, SRA1, ENO1, PTTG1, GJA1, NR5A2, TRERF1, CUEDC2, KLF8, HGF, SACK1A, SIAH1, CD82, SAT1, POU4F2, AXL, SNAI2, SFRP1, CD34, PSMC6, OSM,
PHB1, MIR222, MIR203A, SULT1A1, GLI1, CD151, FGFR4, FGFR1, H4C3, H4C2, H4C1, H4C6, H4C5, H4C4, H4C12, H4C11, H4C9, H4C8, H4C15, H4C14, JAK1, H4C13, H4C16, PRMT6, MAP4,
FBXO41, EIF2S1, KIF25, HSD17B6, PPIG, ST8SIA1, JUND, CCR4, GSK3B, MMP10, AURKB, PLK4, CDKN1C, RNF31, JUP, RDX, STARD10, SLC39A6, RIN1, ST13, MMP3, E2F4, BTC, SULF2, BCAS1,
KAT2B, NMU, NET1, DLX4, HNMT, PRDX5, LRP6, CDC20, C2CD5, CACYBP, FAP, GLCE, DROSHA, EPHA10, RRAS, MTA3, FGF7, CREBBP, MX1, CCNG2, HLA-A, CCNQ, TCEA1, SQSTM1, MKI67,
PTPN13, AURKA, CTCF, CBL, SACK1D, ACD, CCDC12, SLC44A1, CDC25B, SATB1, AKR1C2, RPTOR, TYMP, CASP4, TGM1, SDC2, AK6, IRF1, STMN1, CTSS, SACK1C, SACK1E, BMP6, MTHFD2, RAD51D,
HAS2, CALCR, LIMK1, GPI, SGK1, NOP16, ACTG1, SETD6, HOXD10, TIAM1, TP53AIP1, IL11, NHERF1, ARL2, GNRH1, PI3, DDB2, BAK1, GRP, PTPN6, PIN1, LIMD2, TRPM7, TSC2, ATF4,
MED14, KLF5, SOX4, CSE1L, KLF10, HDAC2, ACTB, MIR100, KRT5, STARD13, NQO1, PRKD1, CUL1, PTN, ADAM10, IGFBP7, APOD, CYP19A1, IL2, KIFC3, CSN2, CCL2, BTG3, SPINT1, P4HA2,
FANCF, BUB1B, WASF3, GRN, DCTPP1, ADAM12, FOXC1, CTRL, RHBDD2, PTGER4, PSPC1, PCYT2, FTH1, ORAI1, CBX5, FLOT1, PCGF2, PKM, SMARCA4, GPX4, HOXA1, TFF3, NFIC, MIR145, DNMT3A,
CCR7, SCUBE2, SST, MYL9, HMGA1, DDR1, PA2G4, IGHG3, DMAC1, SCGB1D2, QSOX1, ERLIN2, HBA1, STC2, ATF2, HPGDS, PPID, UPP1, SLC2A12, MAP3K4, RHNO1, LRRC59, PPARA, TJP1, NFIB,
NDUFAF4, THEMIS2, PKIB, GPX5, RPL19, PRKD3, TNFRSF10B, ABCC3, IQGAP1, G3BP1, SMAD7, FTSJ1, HUWE1, TRIM44, MAPT, BMP7, FBLN1, EP300, HBA2, ALPG, ALPL, ALPP, DKK1, AKT3, NR1I2,
SMUG1, RNASEL, BEX2, VCL, SMYD3, BCAS3, KHDRBS1, DALRD3, PROM1, LGALS1, KDM4A, NFYA, TRIM17, EPHB4, ADAM15, TSPAN13, EPOR, MYLK, MYBL2, HLA-B, RARG, BEX4, BEX1, S100A14, CASR,
LGALS3BP, ATG12, RIC1, GOLPH3L, STC1, CEBPD, AIF1L, NFIX, FHL2, WNT3A, CCN6, LCN2, POR, CCNA1, YWHAZ, CLU, CIB1, MMP16, CD4, WWP1, TNFRSF1A, CSF2, F11R, FOXP2, ATF3,
HIC1, PLCG1, NCSTN, MIR183, ACSL4, MELK, SLC16A3, GRAP2, SUMO3, LRRC49, MGAT5, CFLAR, THAP10, LIMA1, PDGFRB, DAB2, MMP28, GIGYF1, RACK1, TGFB3, COPS5, MMP25, SDC4, LGALS7, TIMP3,
MST1, CRK, TPM1, NUPR1, S100P, MECOM, MYOF, DVL1, CCNG1, CDC37, MAP2, AKR1C3, FTL, IL1A, GLS, API5, CTNNB1, CD9, IL4, DNAPTP3, PLEKHG6, KLK10, HEPACAM2, CIITA, GINS2,
KRAS, CAAP1, RXRA, JAG1, MCL1, USF1, RBBP8, BCL2L2, IKBKB, KEAP1, KIF24, TYK2, KSR1, PPM1F, VAV2, H2AC20, BNIP3L, SMS, TATDN1, SOCS4, CEBPB, PIK3R1, CXCL1, H2AC18, H2AC19,
BANP, NRAS, DNM2, ITGB1, TOX3, HK2, RAB31, NFIA, SUMO2, CD59, S1PR3, NR2F2, DES, HMOX1, ARF1, KCNK5, GLS2, RFC3, SOCS7, MYB, UBE2H, CHFR, RAP1A, NPEPL1, PYGO2,
PTS, HNRNPA1, SERPINA4, SREBF1, SLC25A16, ADAMTS17, GSTM2, ADAM17, SLC16A4, MAD2L1, LEPR, SOCS2, IPO7, IGFBP6, BCDIN3D, NGF, S100A8, XRCC6, DAPK2, IGF2BP1, ITGA2, MAP2K1, NME3, NME4, SOWAHC,
HYAL1, UHRF1, SELE, PLAT, MRTFA, SIAH2, IGFBP4, UTP20, DDX5, TOP2A, MAPK9, FGF4, NOTCH3, MTX2, L1CAM, AGR2, EXOSC6, ATF5, CLSPN, MMP19, CD63, VASP, ROCK2, AXIN1, SPARC,
DUSP3, ESRRG, SMURF1, SULT2A1, MRE11, CCL21, FYN, RPS6KA1, PTK2, NPM1, SOCS3, UBE2C, ENDOG, ZNF668, GALNT6, ARTN, PTPRF, PTPN1, CNTN5, PAQR5, ANXA6, BMP2, TENM4, MT2A, ZFHX3,
GTF2F2, PIK3CB, MACROH2A1, CUL3, RPS4X, F2, TSG101, IL1B, CDK9, GPNMB, EIPR1, TRIP10, UQCRH, TAP1, GAB2, ITGA3, CRIPAK, TMEM45A, MAP3K20, PLEK, STAT6, GABRE, SRARP, H2AZ1, BMF,
VIM, CCN3, MAML1, PIBF1, PEAK1, TRPS1, PLD1, TRAF4, CYP27B1, OCLN, STK4, CTCFL, CXCR3, ARHGAP31, PRP4K, FIBP, NME1, KIFC1, CISD2, MPC1, GNRH2, PRMT7, CXCR6, TAS2R20, CPD,
STX8, RAB27B, ERCC1, CNOT9, MIR96, LDHA, TLK1, S1PR4, RUNX3, TM2D1, NSD3, CCNC, GDPD5, DNASE1, WT1, SH2D3C, NGFR, H2AC17, ASH2L, CEACAM1, H2AC11, CTPS2, NRF1, PBK, INPPL1,
ROCK1, ABCB6, PTPRJ, ADIPOR1, NMI, TAFA4, TP53INP1, H2AC8, H2AC4, MIR93, ANKRD46, WEE1, EGR3, RAB40B, LALBA, ABCC5, MIR19A, BIRC7, TOP3A, PADI2, TK1, NOA1, BCL2L12, RAD50, WDR74,
LIN28B, ITGB4, UHRF2, UBE2B, ARHGDIA, PDGFB, PHLDA1, LYVE1, IFNB1, PML, WASL, MAP3K11, CXCL10, ANAPC4, COMT, PSG5, SYAP1, CDH5, MTO1, SKP1, DSC2, ZGPAT, ARGLU1, SLTM, YBX3,
HYAL2, H2AC14, H2AC7, RIPK1, H2AC12, ABCC11, H2AJ, RGL4, ROCK1P1, EEF2K, SIDT1, ELANE, CASP10, EIF2AK1, MACROH2A2, PAEP, NECAP2, TOMM70, PPP1CA, HSP90B1, ARID3B, PRDX1, H2AB1, H2AZ2, H2AB2,
HGFAC, RAP2B, S100A9, RAB1B, NOTCH2, DSC3, LEF1, TXNL1, HSD3B1, ANGPTL4, KLHL27, ELF1, SAR1A, SERPINB9, TFPI, NSMF, ARRDC4, ARF3, MAP4K5, FABP3, CD86, CLDN20, LGALS7B, CXCL14, CTNND1,
MAZ, FASTKD2, ZC3H10, MT1F, ANKRD12, TIMP4, KAT7, ADAMTS1, AKR1C1, CUL5, ST6GAL1, RPLP2, SAP30, ATR, BCAS2, MTBP, TEN1, SIVA1, ARRB1, EPS8, BEX3, PFKM, IARS1, OGDHL, PTH,
ACACA, IL32, MMP26, PMAIP1, MTHFS, AKIP1, EBAG9, BUB3, CAVIN1, ALDH3A1, SETMAR, KIF18A, CAPNS1, IFNA2, FRK, PRSS23, TOPBP1, CLCA2, MMP24, KMT2B, RPN2, UCK2, LRPAP1, LRRC26, BLTP2,
PKD1P6, TRAPPC2L, SERPINB5, CTSL, MCM7, ECM1, KDM1B, MED4, MCAM, NR4A1, ELF5, MARK2, EPSTI1, PEPD, E2F5, PAQR8, E2F1, GDF2, TARP, ANK1, UCK1, ING4, GSDMB, NISCH, MAP1LC3B2,
ERBIN, UCKL1, TPD52, PSMD10, ST6GALNAC1, PSMC1, CDV3, SNX24, CBR1, HSPB8, DOCK4, SRSF1, CXCL16, SHC1, CASP14, ZWINT, P4HA1, TRAF3, SOS1, JAK3, AFP, MARK3, MAP3K3, NR1H4, PPP1R12A,
SRSF11, TASP1, ATG4A, F8A1, F8A2, SFRP2, DKK3, WWC1, MECP2, ERN1, IRF2BP2, EGLN2, IFNA1, RECK, CAST, NECTIN4, CALCA, BUB1, TXNRD1, RASA1, FKBP5, NDUFB10, RFC5, TM9SF3, HOXB7,
UVRAG, NAV3, CHRM1, FKBP4, PLA2G1B, KDM4C, PLAC1, VAV3, RAC2, E2F3, MED23, SULF1, KISS1R, CSPG4, MED1, NCOR2, TPD52L1, ANXA1, FABP5, NFE2L2, MAD2L1P1, GRPR, SKA3, STARD3, CTSK,
NOG, POLDIP3, TNFSF11, FGD6, PIK3C3, ITGAV, NT5E, NOTCH2NLA, SNX15, PLP2, MUCL1, MRPL32, TAF1L, ROBO1, TRADD, GPR162, STIM1, GPATCH2, CITED2, FAM133A, HNRNPD, FOXO3, KIF15, MAP3K5, ZBTB7A,
NBN, SPAM1, PABPC1, F2RL1, RRAS2, RNF5, HOXA7, MS4A1, CIZ1, ZNF24, MAT1A, IFI27, RASIP1, GNRHR, GIPC1, PRSS50, RABL6, TMEM115, GLO1, PAWR, FAIM2, PRC1, TAB1, ZMYND11, SRF,
UBR5, PLK3, USF2, PGC, ATIC, HMGA2, GLI2, DUSP4, KIF22, FRS2, DDIT4, TACC2, BAG3, OXA1L, SUV39H1, ANGPT2, HSD17B14, PER2, TAF2, BEX5, HDAC4, BLID, ARHGAP18, RICTOR, RFC4,
F10, EIF4B, REL, PLA2G4B, JMJD7-PLA2G4B, CASP5, CCL13, TAX1BP3, NRG2, PTH1R, TCF4, ATG4D, TAGLN, ASAP3, MIR31, ERMP1, FARP1, TMPRSS6, SEC14L1, TNFRSF12A, MRPS22, MLNR, PPP2CA, CHMP2A, RPL41,
ADAM9, RUNDC3B, BMX, TACC1, NEDD4, PITPNC1, VCP, EIF2AK2, CISH, VPS4B, RFC2, BLOC1S1, CILK1, MARCKSL1, CLDN7, KLF6, PRMT3, FXYD5, RAB25, TIMM9, PAQR7, ZFP82, DDR2, FOSL2, EYA3,
GZMB, CUL4A, ANXA10, RAD21, EDNRB, PKD1, MT1X, PLSCR2, ABL2, CCNB2, SIRT3, ATP11A, LY6K, KIF1A, RNMT, ELAPOR1, SPANXB1, GSC, DDX10, CLDN1, CYP24A1, TFDP1, ANG, PHLPP2, MORC2,
HSPB1, CD46, HMGB1, MDK, ST6GALNAC2, RAPH1, PGF, CNR1, LRRC15, SRP68, PKLR, LCOR, FURIN, GC, KIF9, MARCKS, GNAS, NAT1, LTF, PDZK1, C1QBP, PFKFB4, CDKN3, KLK5, PDZD4,
H2BC17, KCNJ3, SLC39A10, KLHDC7B, PDCL2, ZNF703, SKOR2, CYP4Z1, SMARCE1, MIR26B, PPP1R13B, KCNJ5, H2AC6, AIRIM, SCX, ADAM28, MMP27, RB1CC1, SYNE1, ATP6V1C1, ADAM23, RBP1, GFPT2, KLK6, TNFRSF10D,
ST3GAL1, FBXO17, GABARAPL1, HELB, SARS1, PRIM1, HNRNPL, ARNT, CSF2RB, ING1, KLK14, SLC39A9, LPAR2, LMTK3, KPNA2, MIR148B, SMPD3, NR0B2, KLK3, CWC25, DDX17, ALCAM, EIF3H, H1-3, GPN3,
KCNJ12, SERPINA3, KLK2, MMP17, ARV1, RHOB, DBF4, RBBP4, SHMT1, HSPH1, ST3GAL6, CITED4, THBS3, CFAP53, CYP1A2, BCKDHB, URI1, PLEKHA8, PHF20L1, APPBP2, AMMECR1, CBR4, RAD9A, SRPRB, PDGFD,
LONP1, DPYD, LIG1, RTN4R, MAGED4B, MAGED4, FGFBP1, RHOXF1, CALML5, ZNF224, TOP2B, PRMT2, TMEM65, USP32, PFKFB3, NUS1, HECW1, RRM2B, TXNIP, LDB3, MNAT1, GDI2, CAPN11, UBA1, OXTR,
SETD7, FKBPL, PLEKHF1, ASAH1, LAMTOR3, BCAS4, MGST1, CFTR, CAPRIN1, TNFRSF10A, TIMM50, UBE3A, MVP, HNRNPK, FRAT2, GHRH, PSME3, TIMM23B, LMNB1, LOXL4, MCM3, ATP5PO, ANXA4, EEF1A2, ARHGAP8,
ZYX, KCNN3, ZNF410, CA4, HPRT1, SMPD2, SEL1L, RASGRP3, PRDX3, ZC3HC1, CDK15, ARK2C, RAD51C, RPLP0, WNT2, MN1, COL18A1, ZNF146, RBP2, MGAM, PSMB6, CPA2, CALR, DNAJA1, ADGRF5,
YES1, YPEL3, LYN, HSPA8, ARIH1, PKD1L1, KLK11, GPS2, P4HB, GART, OSGIN1, SLC25A26, CARD17P, TMEM132D, ZMYM4, BRF1, RHAG, LIG4, KLK13, KIF11, LPAR3, ID4, CDK8, C19orf12, ICMT,
IGF2R, CA2, SLC49A4, ARHGAP32, RABL3, SLCO2B1, CYP26A1, BHLHE40, VEGFD, RPSA, POP4, PPP1R13L, PPP1R18, TIGAR, FBXO39, TMCO4, RAB6C, STK3, MX2, CAMK2G, MTTP, ALOX5, NOC2L, GSR, TKTL1,
ENG, RRP1B, MTAP, CLCN3, TYW2, LIMD1, KCTD1, THRA, RHEB, HSD11B2, GSTM3, WNT3, CNOT7, CAV2, KIF1C, CBR3, TSPAN5, ARID1A

Gene set: breast cancer cell
Breast cancer is an uncontrolled growth of malignant breast tissue. Most breast cancers begin in the milk ducts: these are called intraductal cancers. A few, like lobular cancer, start in the milk sacs or lobes. (BRENDA Tissue and Enzyme Source Ontology, BTO_0000150)
